negative regulation of DNA-templated transcription
Bos taurus, Gene Ontology annotations

Any process that stops, prevents, or reduces the frequency, rate or extent of cellular DNA-templated transcription.

Identifier: GO:0045892
Synonyms: down regulation of transcription, DNA-dependent; down-regulation of transcription, DNA-dependent; downregulation of transcription, DNA-dependent; negative regulation of cellular transcription, DNA-dependent; negative regulation of transcription, DNA-dependent; negative regulation of transcription, DNA-templated
Parent terms: is a regulation of DNA-templated transcription; is a negative regulation of RNA biosynthetic process
Regulates: negatively regulates DNA-templated transcription
Child terms with annotated genes: negative regulation of transcription by RNA polymerase II (525); negative regulation of transcription by RNA polymerase I (4); negative regulation of transcription by RNA polymerase III (3); negative regulation of DNA-templated transcription, elongation (14); negative regulation of termination of DNA-templated transcription (2); negative regulation of lncRNA transcription (2); negative regulation of miRNA transcription (14); negative regulation of DNA-templated transcription initiation (4)
Aspect: biological process
Further genes annotated only to more specific terms: 416
Evidence codes: IBA biological aspect of ancestor; IEA electronic annotation; ISS sequence or structural similarity

Genes annotated directly (5):
- KCTD1 (potassium channel tetramerization domain containing 1): involved in, IBA; ISS
- KDM8 (lysine demethylase 8): involved in, IEA; ISS; IBA
- ZNF639 (zinc finger protein 639): involved in, ISS; IBA; IEA
- BASP1 (brain abundant membrane attached signal protein 1): involved in, ISS; IBA; IEA
- LIMD1 (LIM domain containing 1): involved in, ISS; IBA; IEA

Genes annotated directly: involved in, IEA; ISS (7):
CEBPA HES1 ID3 IRF1 LOXL2 SUV39H1 TGFB1

Genes annotated directly: involved in, IEA (279):
A0A3Q1M0J6, A0AAA9RTH8, A0AAA9SFY0, A0AAF6ZDH4, A0ABI0NT08, A0ABI0P1T1, ANKRD1, ARID4A, ARK2N, ASCL1, ATF5, ATF7IP, ATP8B1, ATXN1, BAHD1, BEND6, BHLHE41, BMP4, BMP7, BPTF, BRCA1, BRD7, BTAF1, CASP8AP2, CBFA2T3,
CBX4, CBY1, CCDC85B, CDK5, CDK5R1, CDKN2A, CHD4, CIART, CIC, CIPC, CIRSR, CITED2, CLOCK, CNOT7, CREB3L1, CRY1, CRY2, CSF2, CTBP1, DACH1, DAXX, DDX54, DEAF1, DKK3, DMAP1,
DMBX1, E2F1, ELF3, ELK4, EREG, ERN2, F1MEW7, F1MH28, F1MP66, FERD3L, FLCN, FOXG1, FOXK1, FOXL2, FOXM1, FOXN3, FOXP3, G3N369, G3X769, GATA6, GATAD2A, GLI3, GLIS2, GREM1, HDAC10,
HDAC3, HDAC9, HEXIM2, HEY1, HEYL, HIF1AN, HINFP, HIVEP1, HMGB2, HNF4A, HOXA7, HR, HSBP1, HSBP1L1, HSF5, ID1, ID2, ID4, IFNG, IL4, ILF3, ING4, INPP5K, IRF2BP2, JAZF1,
JUN, KAT5, KAT6A, KAT6B, KAT8, KDM4A, KDM5B, KLF4, LANCL2, LDB1, LEF1, LOC100139360, LOC100299783, LOC100336475, LOC100847180, LOC101902926, LOC104968476, LOC132344238, LOC132344470, LOC132344482, LOC132344484, LOC132344490, LOC132344498, LOC132344500, LOC132344505,
LOC132344506, LOC132344514, LOC132344518, LOC132344522, LOC132344524, LOC132344621, LOC508131, LOC512684, LOC515089, LOC517884, LOC528132, LOC528601, LOC539166, LOC617709, LOC786363, LOC787858, LOC789301, LOXL3, MAGEL2, MDM2, MECOM, MECP2, MESP1, MLX, MLXIPL,
MTERF3, MYB, MYBBP1A, NAB1, NAB2, NACC1, NACC2, NCOR1, NELFB, NELFCD, NIBAN2, NKX6-2, NMNAT1, NOTCH1, NPAS1, NPAT, NR0B1, NR0B2, NR1D2, NR2C1, NR3C1, NR6A1, PARP10, PARP14, PAX2,
PAX4, PCGF6, PDCD4, PER1, PFDN5, PHF12, PHF24, PIAS4, PML, POU3F3, PPHLN1, PRDM16, PRDM6, PRDM8, PRICKLE1, PRMT5, PROX1, PTCH1, QARS1, RB1, RCOR1, RELA, RERE, RING1, RRP8,
RSF1, RUNX1T1, RUNX2, RUVBL2, RYBP, SALL1, SAP30L, SCAI, SET, SFMBT1, SFMBT2, SFPQ, SIN3A, SIN3B, SIRT2, SIX3, SIX4, SIX5, SMAD2, SMARCA2, SMARCA4, SMO, SMYD1, SNAI1, SNW1,
SOX7, SOX9, SPEN, SPINDOC, SUDS3, TAF7, TBL1X, TBL1XR1, TBR1, TBX2, TBX21, TBX22, TCEAL7, TFDP2, TIMELESS, TLE2, TLE3, TLE5, TMPRSS6, TNFRSF6B, TP63, TRAF6, TRIM6, TRPS1, TSHZ3,
TWIST1, UIMC1, VGLL4, WNT4, WT1, WWP2, XRCC5, XRCC6, ZBTB14, ZBTB32, ZBTB33, ZBTB38, ZBTB4, ZC3H11A, ZC3H4, ZC3H6, ZC3H8, ZEB1, ZFPM2, ZHX2, ZMYM2, ZMYND11, ZMYND8, ZNF148, ZNF174,
ZNF217, ZNF281, ZNF318, ZSCAN10

Genes annotated directly: involved in, IBA (23):
- A0A3Q1MMC8
- AJUBA (ajuba LIM protein)
- EID2 (EP300 interacting inhibitor of differentiation 2)
- EZH1 (enhancer of zeste 1 polycomb repressive complex 2 subunit)
- KCTD15 (potassium channel tetramerization domain containing 15)
- L3MBTL1 (L3MBTL histone methyl-lysine binding protein 1)
- L3MBTL2 (L3MBTL histone methyl-lysine binding protein 2)
- LOC100299757 (EP300-interacting inhibitor of differentiation 1)
- MDM4 (MDM4 regulator of p53)
- MIDEAS (mitotic deacetylase associated SANT domain protein)
- PHC1 (polyhomeotic homolog 1)
- PHC2 (polyhomeotic homolog 2)
- PRDM5 (PR/SET domain 5)
- RCOR2 (REST corepressor 2)
- SAMD7 (sterile alpha motif domain containing 7)
- SCML1 (Scm polycomb group protein like 1)
- SCML2 (Scm polycomb group protein like 2)
- SCML4 (Scm polycomb group protein like 4)
- SMYD2 (SET and MYND domain containing 2)
- TRERF1 (transcriptional regulating factor 1)
- TRIM66 (tripartite motif containing 66)
- WTIP (WT1 interacting protein)
- ZNF503 (zinc finger protein 503)

Genes annotated directly: involved in, IEA; IBA (4):
- CBFA2T2 (CBFA2/RUNX1 partner transcriptional co-repressor 2)
- SAP18 (Sin3A associated protein 18)
- ZMYND15 (zinc finger MYND-type containing 15)
- BEND5 (BEN domain containing 5)

Genes annotated directly: involved in, ISS (31):
- PSPC1 (paraspeckle component 1)
- CAPN3 (calpain 3)
- RBFOX2 (RNA binding fox-1 homolog 2)
- ZNF746 (zinc finger protein 746)
- DDIT3 (DNA damage inducible transcript 3)
- HMGA2 (high mobility group AT-hook 2)
- GATA3 (GATA binding protein 3)
- LBH (LBH regulator of WNT signaling pathway)
- TP53 (tumor protein p53)
- ZBTB18 (zinc finger and BTB domain containing 18)
- ZNF219 (zinc finger protein 219)
- FABP4 (fatty acid binding protein 4, adipocyte)
- FOXP1 (forkhead box P1)
- HNRNPK (heterogeneous nuclear ribonucleoprotein K)
- BRMS1 (BRMS1 transcriptional repressor and anoikis regulator)
- CTBP2 (C-terminal binding protein 2)
- STRN3 (striatin 3)
- CITED1 (Cbp/p300 interacting transactivator with Glu/Asp rich carboxy-terminal domain 1)
- ZNF438 (zinc finger protein 438)
- NR1D1 (nuclear receptor subfamily 1 group D member 1)
- ZGPAT (zinc finger CCCH-type and G-patch domain containing)
- LHX9 (LIM homeobox 9)
- BCL6 (BCL6 transcription repressor)
- ZP3 (zona pellucida glycoprotein 3)
- CRYAB (crystallin alpha B)
- HSPA8 (heat shock protein family A (Hsp70) member 8)
- NDUFA13 (NADH:ubiquinone oxidoreductase subunit A13)
- BIRC5 (baculoviral IAP repeat containing 5)
- CTNNB1 (catenin beta 1)
- MSX2 (msh homeobox 2)
- PPARG (peroxisome proliferator activated receptor gamma)

Genes annotated directly: involved in, IBA; IEA (9):
CHD8, HMX1, L3MBTL3, NKAP, SBNO2, SIRT1, TRIM28, ZNF541, ZNF703

Genes annotated directly: involved in, ISS; IEA (13):
NFIL3, TRIB3, BAP1, BHLHE40, HDAC1, NKX3-1, TNP1, BCL3, WNT5A, SUV39H2, RIOX1, PPM1F, PRMT6
